Organism: Homo sapiens
Source: Enrichr library Cancer Cell Line Encyclopedia
Set type: genes highly expressed in a cancer cell line relative to other lines
Resource: https://portals.broadinstitute.org/ccle/home

Genes (158):
CSPG4, FCN2, CCDC102B, SLC24A3, SLC12A4, MYH11, CALHM5, MEDAG, HSPB7, CCIN, LOC100507632, SUCNR1, PLCL1, SEL1L2, MYOCD, ITGA8, SYNPO2, BST1, ERCC6, LRRC2, ADGRF5, ECM2, C3orf70, CORIN, CCDC81,
RHOJ, KRTAP1-5, HHIP, KCTD10, CNN1, TMEM204, DAAM2, ELN, PPP1R14A, AZGP1P1, YWHAH-AS1, OPCML, LOC100507254, POSTN, PODN, LOC100507165, HSPB6, LOC100505718, EGFLAM, ADAMTS2, COXFA4L2, FZD4, CHSY3, NGF, THBS2,
DMPK, CD36, IRAG1, ACTC1, HSPB2, TNS1, PDGFRB, SCUBE3, OLFML2B, SULF1, PRKG1, FLJ43390, ITGA11, INKA2, SPOCD1, PEAK1, KRT34, LRRC32, FGF1, LOC100506795, OSR1, PAPPA, MRGPRF, MYOZ2, WNT2,
PDLIM3, ITGB1BP2, ZNF469, FOXS1, LIMS2, SULT1E1, ADAMTS5, ADGRL4, TOM1, PEAR1, FAP, PLA2G5, GPR21, GGT5, LOC100505491, STX12, SCN9A, INMT, PRRT1, LRP1, ADAM12, KCNE4, RGS7BP, BMP1, OXTR,
PLAC9, TRPC4, FXYD1, MMP19, HTR2B, SLIT3, PTGIS, DOK5, FBLN2, FLT1, MYCT1, TRPC6, NRXN3, PLPPR4, CXCL12, COL15A1, COX7A1, LOC152742, PRSS35, CD248, B3GALT2, PIWIL2, ACAN, BGN, CACNB4,
CMKLR2, OLFML1, CTIF, ABI3BP, PDE3A, COL5A3, EHD3, FOXC2, UACA, AK5, SYNPO2L, LMOD1, DCN, ENG, FAM228A, ADH1B, CARMN, ITGA7, ARHGAP24, LOC729420, CLEC3B, ARSB, ACTG2, MBNL1-AS1, PLXDC1,
SBSPON, ADGRD1, PGBD3, TP53I11, KCTD20, ITIH3, ISLR, KCTD16

Gene set: HS940T SKIN
